Relations of Homo sapiens EIPR1 in MSigDB transcription factor motif sets, through Pathway Commons

EIPR1 has its expression controlled by EGR1; EGR2; EGR3; ELF1; GABPA; GABPB2; SP1.